Organism: Arabidopsis thaliana
Source: Gene Ontology annotations
Aspect: biological process
Evidence codes: IBA biological aspect of ancestor; IDA direct assay; IEA electronic annotation; IEP expression pattern; IGI genetic interaction; IMP mutant phenotype; IPI physical interaction; NAS non-traceable author statement; TAS traceable author statement

Genes annotated directly (62):
- AT5G04050 (RNA-directed DNA polymerase (reverse transcriptase)): involved in, IMP PMID:33683754
- RSZ22a (RNA recognition motif and CCHC-type zinc finger domains containing protein): acts upstream of or within, NAS PMID:16807317
- BTR1L (binding to TOMV RNA 1L (long form)): acts upstream of or within, NAS PMID:16807317
- SKIP (chromatin protein family): acts upstream of or within, IMP PMID:22942380
- PRP40A (pre-mRNA-processing protein 40A): acts upstream of or within, IDA PMID:19467629 | involved in, IEA
- AT1G19290 (Pentatricopeptide repeat (PPR) superfamily protein): involved in, IMP PMID:24958715; IBA
- SCL30: acts upstream of or within, NAS PMID:16807317
- RSZ22 (serine/arginine-rich 22): acts upstream of or within, NAS PMID:16807317
- AT2G18740 (Small nuclear ribonucleoprotein family protein): acts upstream of or within, IMP PMID:30696706
- AT3G48810 (Pentatricopeptide repeat (PPR) superfamily protein): involved in, IMP PMID:24958715; IBA
- SMP1: acts upstream of or within, TAS PMID:15937226 | involved in, IEA
- IRE1A (Endoribonuclease/protein kinase IRE1-like protein): involved in, IMP PMID:22355548; IEA
- PRP40C (pre-mRNA-processing protein 40C): acts upstream of or within, IDA PMID:19467629
- ATM (Serine/Threonine-kinase ATM-like protein): involved in, IMP PMID:28262819
- LBA1 (RNA helicase): acts upstream of or within, IMP PMID:32665305
- emb1220 (pre-mRNA processing ribonucleoprotein binding region-containing protein): acts upstream of or within, IMP PMID:25684655 | involved in, IEA
- RS2Z32 (RNA-binding (RRM/RBD/RNP motifs) family protein with retrovirus zinc finger-like domain-containing protein): acts upstream of or within, NAS PMID:16807317
- SMU2 (RED family protein): acts upstream of or within, IMP PMID:19734266
- SR45 (arginine/serine-rich 45): acts upstream of or within, NAS PMID:16807317
- RUG3 (Regulator of chromosome condensation (RCC1) family protein): acts upstream of or within, IMP PMID:21623974 | involved in, IMP PMID:28262819; IBA
- AT4G18520 (Pentatricopeptide repeat (PPR) superfamily protein): acts upstream of or within, IMP PMID:26123918
- SR34a (SER/ARG-rich protein 34A): acts upstream of or within, NAS PMID:16807317
- RS2Z33 (arginine/serine-rich zinc knuckle-containing protein 33): acts upstream of or within, NAS PMID:16807317
- AT2G29210: acts upstream of or within, NAS PMID:16807317
- OTP70 (Tetratricopeptide repeat (TPR)-like superfamily protein): acts upstream of or within, IMP PMID:21288264
- RS41 (RNA-binding (RRM/RBD/RNP motifs) family protein): acts upstream of or within, NAS PMID:16807317
- SMU1 (transducin family protein / WD-40 repeat family protein): acts upstream of or within, IMP PMID:19734266; IMP PMID:28373290 | involved in, IBA
- SAC3A (SAC3/GANP/Nin1/mts3/eIF-3 p25 family): acts upstream of or within, IMP PMID:30297453
- SCL33: acts upstream of or within, NAS PMID:16807317
- RS40: acts upstream of or within, NAS PMID:16807317
- AT5G64730 (Transducin/WD40 repeat-like superfamily protein): acts upstream of or within, IMP PMID:35260568
- MAGO (mago nashi family protein): involved in, IEA; IBA
- AT1G06790 (RNA polymerase Rpb7 N-terminal domain-containing protein): acts upstream of or within, IMP PMID:26865731
- SCL30A: acts upstream of or within, NAS PMID:16807317
- AT3G45180 (Ubiquitin-like superfamily protein): acts upstream of or within, IMP PMID:31730612
- CP29 (chloroplast RNA-binding protein 29): acts upstream of or within, IMP PMID:23110894
- AT1G52620 (Pentatricopeptide repeat (PPR) superfamily protein): acts upstream of or within, IDA PMID:28332713
- AT3G63400 (Cyclophilin-like peptidyl-prolyl cis-trans isomerase family protein): acts upstream of or within, NAS PMID:16807317
- AT1G49590 (C2H2 and C2HC zinc fingers superfamily protein): acts upstream of or within, IMP PMID:23524848 | involved in, IBA
- BSM (Mitochondrial transcription termination factor family protein): acts upstream of or within, IMP PMID:21464319 | involved in, IEA
- SMP2: acts upstream of or within, TAS PMID:15937226 | involved in, IEA
- AT5G51300: acts upstream of or within, NAS PMID:16807317; IEP PMID:24580679 | involved in, IMP PMID:24580679
- UBL5 (ubiquitin-like protein 5): acts upstream of or within, IMP PMID:31730612
- RFC3: involved in, IMP PMID:32143506
- AT5G04810 (pentatricopeptide (PPR) repeat-containing protein): acts upstream of or within, IMP PMID:29687222; IPI with rps12 PMID:29687222 | involved in, IBA
- CFM3B (CRM family member 3B): involved in, IMP PMID:32143506
- BIR6 (Pentatricopeptide repeat (PPR) superfamily protein): acts upstream of or within, IMP PMID:20682769 | involved in, IEA; IBA
- AT4G02820 (Pentatricopeptide repeat (PPR) superfamily protein): involved in, IMP PMID:35262740; IBA
- ABO5 (ABA Overly-Sensitive 5): acts upstream of or within, IMP PMID:20561255
- RS31 (RNA-binding (RRM/RBD/RNP motifs) family protein): acts upstream of or within, NAS PMID:16807317
- SR45a (RNA-binding (RRM/RBD/RNP motifs) family protein): acts upstream of or within, NAS PMID:16807317
- AT4G02840 (Small nuclear ribonucleoprotein family protein): acts upstream of or within, IMP PMID:26842463
- OTP43 (Pentatricopeptide repeat (PPR) superfamily protein): acts upstream of or within, IGI with AGI_LocusCode:ATMG00516 PMID:17965268
- PRP40B (pre-mRNA-processing protein 40B): acts upstream of or within, IDA PMID:19467629 | involved in, IEA
- EMB3011 (RNA helicase family protein): acts upstream of or within, IMP PMID:25384462
- EMB2654 (Tetratricopeptide repeat (TPR)-like superfamily protein): acts upstream of or within, IMP PMID:28011633
- IRE1-1 (inositol requiring 1-1): involved in, IMP PMID:22355548; IEA
- SE (C2H2 zinc-finger protein SERRATE (SE)): involved in, IMP PMID:18550839
- AT3G25840 (Protein kinase superfamily protein): acts upstream of or within, IMP PMID:30297453
- AT1G17130 (coiled-coil protein (DUF572)): acts upstream of or within, IMP PMID:28373290
- ESP3 (RNA helicase family protein): acts upstream of or within, NAS PMID:16807317 | involved in, IMP PMID:17008405
- SC35: acts upstream of or within, NAS PMID:16807317

Genes annotated directly: involved in, IEA (11):
- AT2G44020 (Mitochondrial transcription termination factor family protein)
- AT5G57370 (U4/U6.U5 small nuclear ribonucleoprotein)
- AT2G47640 (Small nuclear ribonucleoprotein family protein)
- AT1G03140
- AT3G62840 (Small nuclear ribonucleoprotein family protein)
- AT3G02490 (Pentatricopeptide repeat (PPR) superfamily protein)
- AT5G18390 (Pentatricopeptide repeat (PPR) superfamily protein)
- AT1G54590 (pre-mRNA-splicing factor-like protein)
- matK (maturase K)
- AT3G45950
- AT5G15980 (Pentatricopeptide repeat (PPR) superfamily protein)

Genes annotated directly: involved in, IBA (16):
- AT1G06440 (Ubiquitin carboxyl-terminal hydrolase family protein)
- AT1G71850 (Ubiquitin carboxyl-terminal hydrolase family protein)
- AT1G79120 (Ubiquitin carboxyl-terminal hydrolase family protein)
- AT2G31290 (Ubiquitin carboxyl-terminal hydrolase family protein)
- AT3G57910 (D111/G-patch domain-containing protein)
- AT3G63090 (Ubiquitin carboxyl-terminal hydrolase family protein)
- AT4G24320 (Ubiquitin carboxyl-terminal hydrolase family protein)
- AT5G21970 (Ubiquitin carboxyl-terminal hydrolase family protein)
- AT5G45790 (Ubiquitin carboxyl-terminal hydrolase family protein)
- AT5G48040 (Ubiquitin carboxyl-terminal hydrolase family protein)
- AT5G61400 (Pentatricopeptide repeat (PPR) superfamily protein)
- ELF5 (proline-rich family protein)
- emb1692 (Ubiquitin carboxyl-terminal hydrolase family protein)
- EMB3101 (Tetratricopeptide repeat (TPR)-like superfamily protein)
- RPD1 (Ubiquitin carboxyl-terminal hydrolase family protein)
- Y14 (RNA-binding (RRM/RBD/RNP motifs) family protein)

Further genes annotated to more specific terms (245):
AT4G25020, AT1G66345, RAD52-1, OTP51, AT3G06455, EMB2816, AT4G12600, AT3G49130, AT5G19350, AT1G10580, AT5G46920, DRT111, ATSRL1, AT3G61360, EMB2769, AT3G11500, AT5G62290, CDC5, AT3G16010, AT5G27300, AT2G42330, FIO1, AT3G48840, EMB1865, AT2G30000,
AT1G80930, emb1507, HSP60, MOS2, AT5G09210, AT5G58020, RNL, GRP7, AT2G42270, emb1067, AT5G51410, AT2G27790, AT2G33730, AT5G59860, LSM8, emb1644, AT1G10320, AT1G14650, WTF9, AT5G25230, AT1G13030, AT1G01940, AT4G16200, PMH1, AT1G74120,
AT3G15610, AT4G18930, AT1G54380, STIPL1, MAC3B, AT1G09230, AT4G07135, AT2G32600, AT1G18050, SEN2, CLPS3, AT5G20160, AT3G44850, SAD1, SUA, AT4G29750, AT2G44200, PRL1, AT1G14640, AT4G33370, AT5G25500, AT3G18790, U2.4, SAP130a, ATO,
MEE5, SmD3, AT4G01400, AT1G13350, LSM2, AT3G10845, AT5G54890, emb2444, AT3G55930, AT2G36130, AT3G47120, U2AF35B, EMB2729, AT5G13310, AT1G02330, ABH1, SCL28, WTF1, ATU2AF65A, AT3G43250, ATU2AF35A, AT3G44785, AT3G53640, AT4G11970, AT1G80060,
AT2G32050, AT2G42510, AT1G54385, AT1G51380, AT5G09315, AT3G07860, CAF2, EIF4A-III, LIS, MAC3A, U2.6, AT2G17530, AT1G20580, PRP39-2, AT2G43370, AT1G60900, SIC, AT4G36980, EMB976, SUS2, AT1G07170, AT1G28060, AT5G17900, AT3G48120, emb1138,
AT5G06420, AT4G31010, AT4G34140, AT4G38780, DOT2, AT1G25682, AT5G06520, AT1G52730, AT1G03910, AT1G06960, APO2, AT3G46020, CFM3A, AT5G51280, AT3G26020, RUXF, AT5G27860, AT1G15470, AT2G14285, AT4G22285, AT4G01023, DBR1, DDL, AT5G23600, AT4G21660,
AT5G17440, AT4G22350, AT4G03120, AT2G05720, AT3G45577, AT1G25988, CFM2, AT1G31870, AT5G56900, AT5G63370, AT5G13970, AT4G21110, AT4G08580, AT3G07590, CBP20, AT3G26560, CRS1, AT3G09620, AT5G25340, U2.17, AT5G09065, AT1G70400, AT3G48835, AT1G28180, LSM3A,
SAP130b, CCR1, U5.10, PRP39, AT3G27600, YLS8, PMH2, AT2G04435, AT3G13210, MOS4, U6-29, AT4G30330, AT3G16650, AT2G43770, SRPK4, AT2G43960, AT5G12280, AT1G01350, RIK, CPSF30, AT1G66510, U1A, SNRNP-G, LSM6B, EMB3123,
AT3G27550, EMB25, AT4G22410, U2B'', AT5G44500, U6acat, AT3G07790, AT3G02370, RSZ21, AT3G24730, ELF9, nMAT1, U1-70K, AT4G01000, AT3G05760, AT3G23325, AT3G14700, CAF1, AT3G03970, U11/U12-31K, AT1G20920, LSM3B, ILP1, SEN1, AT3G56790,
AT2G33435, EMB2770, AT5G41770, EMB2765, AT4G14342, AT4G22380, AT4G35500, AT2G29430, AT5G64270, AT3G51110, U2A', AT5G45990, smB, LSM6A, UNE6, AT5G28740, APO1, AT2G40650, CLPS5, AT1G74350

GO term: RNA splicing
The process of removing sections of the primary RNA transcript to remove sequences not present in the mature form of the RNA and joining the remaining sections to form the mature form of the RNA.
Identifier: GO:0008380
Parent terms: is a RNA processing
Child terms with annotated genes: RNA splicing, via transesterification reactions (271); RNA splicing, via endonucleolytic cleavage and ligation (15)
